# hemochromatosis type 1

Organism: Homo sapiens
Source: DISEASES (Jensen lab), experiments channel; confidence from 1 to 5

A hemochromatosis that has material basis in homozygous or compound heterozygous mutation in the HFE gene on chromosome 6p22.

Genes annotated directly (3):
- RAB6B (RAB6B, member RAS oncogene family): confidence 2, TIGA
- SRPRB (SRP receptor subunit beta): confidence 2, TIGA
- TF (transferrin): confidence 2, TIGA

Identifier: DOID:0111029
Synonyms: hereditary hemochromatosis type 1; HFE1; HFE-RELATED CONDITION; symptomatic form of classic hemochromatosis; symptomatic form of hemochromatosis type 1; symptomatic form of HFE-related hereditary hemochromatosis
Parent terms: is a hemochromatosis
